Organism: Canis lupus familiaris
Source: Gene Ontology annotations
Aspect: molecular function
Evidence codes: IBA biological aspect of ancestor; IEA electronic annotation

Genes annotated directly (3):
- NTRK1 (neurotrophic receptor tyrosine kinase 1): enables, IBA; IEA
- NTRK2 (neurotrophic receptor tyrosine kinase 2): enables, IEA
- NTRK3 (neurotrophic receptor tyrosine kinase 3): enables, IBA; IEA

Further genes annotated to more specific terms (5):
- FURIN (furin, paired basic amino acid cleaving enzyme)
- NGFR (nerve growth factor receptor)
- NRADD
- PCSK6 (proprotein convertase subtilisin/kexin type 6)
- SORT1 (sortilin 1)

GO term: neurotrophin binding
Binding to a neurotrophin, any of a family of growth factors that prevent apoptosis in neurons and promote nerve growth.
Identifier: GO:0043121
Synonyms: neurotrophic factor binding
Parent terms: is a growth factor binding
Child terms with annotated genes: brain-derived neurotrophic factor binding (1); nerve growth factor binding (6)
